GO term: nitrite reductase (NO-forming) activity
Species: Mus musculus
Database: Gene Ontology annotations
Description: Catalysis of the reaction: nitric oxide + Fe(III)-[cytochrome c] + H2O = Fe(II)-[cytochrome c] + nitrite + 2 H+.
Identifier: GO:0050421
Synonyms: NO-forming nitrite reductase (cytochrome) activity; NO-forming nitrite reductase activity
Parent terms: is a oxidoreductase activity, acting on other nitrogenous compounds as donors, cytochrome as acceptor; is a nitrite reductase activity
Aspect: molecular function
Evidence codes: IEA electronic annotation; ISO sequence orthology

Genes annotated directly (6):
- Cyb5b (cytochrome b5 type B): contributes to, IEA; ISO
- Cbs (cystathionine beta-synthase): enables, IEA; ISO
- Cyb5r3 (cytochrome b5 reductase 3): contributes to, IEA; ISO
- Xdh (xanthine dehydrogenase): enables, ISO
- Cyp1a2 (cytochrome P450, family 1, subfamily a, polypeptide 2): enables, ISO
- Mtarc1 (mitochondrial amidoxime reducing component 1): contributes to, IEA; ISO
